# RP11-353N14.5

Organism: Homo sapiens
Source: miEAA, NPInter mature

microRNAs (8):
hsa-miR-106a-3p hsa-miR-149-3p hsa-miR-6504-3p hsa-miR-331-3p hsa-miR-205-5p hsa-miR-3064-3p hsa-miR-670-5p hsa-miR-127-5p
